Factor: ESR1 (estrogen receptor 1) (part 7 of 19)
Species: Homo sapiens
Database: GTRD 20.06
Method: at least one ChIP-seq meta-cluster of the factor in the promoter, -1000 to +100 bp from the transcription start site

Bound genes, continued:
LARP1BP1 ARMH1 SNORD115-44 HOXA1 SPATA24 MRPS15 ADAMTS7P4 ANKRD26P3 AC002368.1 RNU1-38P CDK12 AC127496.6 SLC39A12 AL391095.3 PPP4R2P3 ENSG00000260682 ETV3L SIGLEC1 OSER1-DT AL136295.2 ENSG00000270776 MIR7976 AL450267.1 AC010654.1 ENSG00000223506
MIR1299 SERTAD1 AL596087.3 NIPAL2 ENSG00000215765 HLA-C MARCHF1 ZYX DDO AC087164.1 LINC01254 CCNYL2 AL049594.1 AL031056.2 RPL34P31 MIR328 PBX1 NPM1P40 AL158211.1 TUBE1 C11orf52 FAM110A ENSG00000283663 MIR3918 RPL32P27
FCGR3A ABCC6 MIR3619 ZMYND19 USB1 HMGB1P33 RPP40P1 HS3ST2 PTCD2P1 ENSG00000231513 AC006141.1 RBM15-AS1 LNX1-AS1 CCND3 AL034550.1 AC134312.1 ENSG00000232460 IPCEF1 AL354726.1 GPR176 RNA5SP342 TDRKH AC005845.1 ENSG00000279469 SUFU
SNORD125 SGPL1 SLC13A5 ENSG00000227753 ENSG00000250222 AC007064.2 PHB1P17 LOC124900198 ENSG00000228901 LINC00885 DIXDC1 AC011754.1 ENSG00000280161 DYNLT4 AF131215.7 LINC02353 NCAPH2 B4GALNT4 RPL17P29 TM2D1 EIF4A1P12 ENSG00000227055 DNAH5 RPL21P131 ENSG00000230198
AC007787.1 ENSG00000280575 RPL31P54 ODR4 RNU1-83P RSF1 JUNB ENSG00000213888 ENSG00000183586 SQSTM1 DPY19L2P2 EIF6 ZNF793 ZBTB26 BNIP3P44 AL050331.2 AL049597.2 ILF3 ENSG00000216360 ENSG00000255760 H3C9P GAGE10 ENSG00000253415 LINC01739 ENSG00000258529
AL732314.4 IKBKB-DT SEC61A2 ENSG00000272927 SNORD114-6 CAPZA3 AC083801.2 HLMR1 CYREN RIOK1 MIR7849 NACAD LOC100422564 ENSG00000260776 LOC105377489 PCHILR RNU6-798P BTN2A2 SIGLEC17P LRP8 AC023669.1 ENSG00000228825 FRAT1 AC090099.1 STXBP3
GJB5 TCIM RNA5SP293 TRAV30 CYFIP1 CLASP1 CPSF1 ENSG00000277755 LOC107985380 ENSG00000219284 RSBN1L ENSG00000259917 LINC01808 AL137230.1 SEBOX FLNB RNU7-107P COX6B1 URB2 TGM1 AC079226.2 ENSG00000261863 ENSG00000224069 RNU6-1151P AGBL5
TPM4 KPNA4P1 ALPL ENSG00000214145 FBXO8 ENSG00000259349 NRG3-AS1 ENSG00000267640 RNU6-1168P AC084824.5 MOCS2-DT NPSR1 BX322234.2 LOC339966 ENSG00000270177 PDE4A FER SNORD69 AC018761.3 ADH1C HNRNPR MEIOC TENT5A MAP3K7 VSIG8
ENSG00000226853 ENSG00000259615 ILRUN ENSG00000255973 LOC100421142 KCNN3 ENSG00000234383 FPR3 AL359317.1 AC003092.1 LOC124904882 PTGDR2 RN7SL167P MANSC4 RNA5SP264 ZNF133 AC018692.3 PPP1R21 EPAS1 RPL5P23 AC105265.3 MTATP6P19 PRSS48 ENSG00000255966 ENSG00000265982
AL133167.1 IGLV3-6 AC011498.3 HNRNPA3P14 RPL19P14 TAS2R12P OR7E7P ENSG00000245322 AC096558.2 ZNF263 SYCE1L AL022323.2 SEC14L3 CNN2P12 ENSG00000271063 RNU6-358P ENSG00000230409 LINC00960 KCNK16 EPHX3 ENSG00000259695 AC068789.1 CCT6P1 SLC9A4 GPR137B
AC112693.1 LINC01492 ENSG00000248924 TTLL2 AC093591.2 LTBP1 C1QTNF2 TMBIM6 MIR4521 RPS15AP34 GDF15 CYP2C9 RTF1 RNU2-48P AK3P3 AL049836.1 PHF11 ENSG00000185031 AC068790.7 ADAM7 Z98885.3 AL161638.1 ENSG00000236648 RNU6-1055P ENSG00000227758
IGHA2 AC103691.2 HEPHL1 ARRDC3-AS1 CPB1 ENSG00000243686 DNAH6 ESAM ENSG00000246448 H2AZP7 BRAFP1 TSC22D3 ENSG00000270781 TBX4 SRPRB PSMD7 OR8G1 RN7SL817P ZNF526 ENSG00000263312 ENSG00000270745 ENSG00000248873 ENSG00000254798 C1orf216 SSX5
WDR73 ENSG00000250200 CHMP1AP1 TCEA1P4 MRPL20 ENSG00000224604 IDH1-AS1 AL020997.3 AC139099.3 FAM86DP SIRPG-AS1 RNU6-170P AC004869.2 AC027801.4 AC005324.5 MAGEC1 LINC01810 SMIM35 ENSG00000270422 ENSG00000201600 AL157392.3 AC073429.2 ENSG00000226604 ENSG00000266236 RNU6ATAC3P
RNU6-1020P LOC105370997 ENSG00000267416 SCUBE3 ENSG00000252296 MRPL35P4 ENSG00000234872 LINC02099 IGKJ4 ZNF648 TBC1D4 SLC25A43 MALT1 KIF11 MIR4256 ENSG00000204429 KIF3C DEF6 ENSG00000271275 TIMM10B XYLT1 ENSG00000258104 MIR1302-5 ENSG00000273948 SENP7
AL512656.1 LINC02098 TSEN34 GPR137C AC007663.3 ZNF30 ENSG00000257191 AL358333.3 RPL35AP6 SPX CD70 LOC105379350 ENSG00000280817 AF064858.3 SNHG28 NDUFA6-DT LOC100533669 LINC02676 RNU6-315P LSM6 AL137224.1 ENSG00000283625 RN7SL538P SEC62 AFG3L2
GPR26 ENSG00000223429 CALU NDUFAF5 RNA5SP300 CLDN4 CHMP7 RN7SKP177 CNGA4 NXN RPS29P10 FBF1 AL358072.1 MIR4418 F11 MAFG-AS1 KCTD9 ENSG00000271606 AL161668.1 IGHVIII-67-3 DNAJA1P4 ENSG00000231758 MIR5579 ABHD13 DCLK3
ENSG00000229400 CYP2G2P THAP6 ENSG00000259301 MIR4679-1 LINC00852 LINC01247 ENSG00000149557 LRRC43 AC093903.1 TUBA1A AP000553.3 RNA5SP27 ENSG00000218226 ZFAND6 ATP6V0A4 ST18 AC008413.2 MIR617 ENSG00000236278 ENSG00000255369 EEF1A1P8 OR51H2P FXR2 AC092059.1
ENSG00000257564 HMCES TIPE2 ENSG00000228721 RPS17 AL021920.1 IQCA1-AS1 RPS27P16 ENSG00000257137 NAA50 RNU6-696P KRT19P2 GTF3A RNU6-777P LOC105372107 ENSG00000260000 GAPDHP26 AC010099.4 MTND5P1 LOC124900206 ENSG00000203414 AC011462.4 SLC67A1-AS ENSG00000250174 LINC02013
ENSG00000271793 ENSG00000257355 PRKD2 LRRIQ1 ENSG00000237130 ZNF738 GNAI2 ENSG00000206120 SOWAHC HASPIN MT-ATP8 RPS15P2 CD300LG NPTN-IT1 POGLUT2 IDS ENSG00000282527 LYLDT1 CIAO1 MIR4662A LINC02008 SBF1P1 ZNF318 ENSG00000255169 AC013799.1
MIR548AI RPL32P3 LOC105372725 ENSG00000269253 ITPK1-AS1 SPICP4 RN7SL316P OVOL2 PTCHD3 AC108206.1 TLN2 ENSG00000231920 ENSG00000271025 PRKG1 ENSG00000225719 ENSG00000258965 RPS20P28 ENSG00000280061 RN7SL299P MTCO1P44 ENSG00000226878 TTN KIF25 H2BC11 LOC100422024
ENSG00000232117 MIR378D2HG ENSG00000280231 CELF2-AS2 TJP2 SEC61B TPTE2 TOMM6 RN7SL62P MRPL38 TMEM107 ENSG00000280175 VWC2 IL17RB GALK1 SCHIP1 LINC02112 ENSG00000223628 TUT7 ENSG00000233124 ENSG00000258740 CCZ1P1 ENSG00000251526 MTUS2 ENSG00000272815
ZFYVE28 ENSG00000234907 SPCS3-AS1 HAL C2orf15 ENSG00000279495 TERT AC005823.1 RNU6-841P GRXCR1 TUBB4BP1 ENSG00000251583 NAP1L4P3 SMG1 ENSG00000240677 ENSG00000270762 GFOD2 PLSCR1 SLC75A1 TENT5D ZFHX3 LINC02268 AC005597.1 RNU6-370P ENSG00000251411
KRTAP9-10P AC009137.1 RNU6-95P ENSG00000237360 GMIP C19orf44 ADAMTS6 ADGRG7 CENPU CRADD GLMN GALC ENSG00000239600 ENSG00000249920 PLA2G4D TOMM70 AC127502.2 LINC01257 ENSG00000253884 ZAR1L NANOS3 RNU6-938P ECEL1 COL14A1 MIR3187
ENSG00000240813 QTRT1P1 ENSG00000212163 CASKIN1 ENSG00000279450 NAP1L6P ENSG00000235892 ENSG00000261475 RNU6-950P MRPL53P1 RNA5SP410 KCNA6 AC012358.1 AC007463.1 LINC00919 ROS1 KBTBD8 AC092620.2 MIF4GD-DT AC109464.1 REV3L MIR517C PABIR3 PPAT MC2R
ENSG00000214089 CUBNP2 RNU6-650P HAUS2 SNORD102 AC131956.2 TUB-AS1 PCDHA5 ENSG00000185087 URGCP-MRPS24 ENSG00000280327 CCL22 TMEM271 ENSG00000213761 CHRNA3 AL357793.2 PALM2 LINC02965 DENND6A-DT SNORA53 ENSG00000237234 ENSG00000271315 AC010335.1 LINC01547 ANKLE1
GALNT3 RNA5SP135 LOC124903423 NADK2 DICER1 ENSG00000111671 ENSG00000201423 MCCC2 SCARNA2 GGCX PSMD13 TEX29 AIFM3 ENSG00000237670 ENSG00000238344 ENSG00000277108 RN7SL619P AL138478.1 LOC100421246 ADD1 ATP6V1G2-DDX39B ENSG00000213159 RPL21P58 PRAME ENSG00000269590
MRPL13 LGMN SLC16A11 IPO7 ZNF701 RNU6-1067P SCAANT1 MT-CO3 RNU6-1254P UGP2 TMEM123-DT MIR208B AP001922.2 COL5A1 PODNL1 ENSG00000215210 CALB2 SH3YL1 CACNA1C-IT2 CCL23 KRTAP27-1 TBC1D21 BTN2A3P CA8 LIN52
SOWAHA XXYLT1-AS1 ENSG00000271240 DUX4L17 MMP25 RASSF1-AS1 BCYRN1 AP000722.1 AC137834.2 PPFIA2 LHFPL2 AL353600.1 ENSG00000277957 C1orf116 ENSG00000258504 PIGW ENSG00000266364 MRGPRX6P H3P43 HSD17B8 DECR1 IFIT3 ENSG00000226702 RPSAP40 HSPBAP1P1
AC010082.1 DNAJC19P4 DDX39B-AS1 AC244100.4 CT62 ENSG00000228643 AL132655.3 DYDC1 AL357172.1 PLEKHG4B ACTR3P2 ENSG00000220267 BNIP3P40 NUDT17 ENSG00000280363 ENSG00000258537 SLC71A3P BEX5 PHRF1 AL590867.1 ENSG00000259413 ENSG00000250282 ENSG00000230444 DNAJB12 ARHGEF3-AS1
RN7SKP22 LINC03103 RNVU1-3 RNA5SP112 ENSG00000258759 ENSG00000257808 ENSG00000257725 ENSG00000236318 AC005722.4 DNAJB6 HIGD1A TGIF2-RAB5IF CABLES2 ENSG00000257043 ENSG00000250253 KRT8P18 DBX1 RPL7P27 EML5 ELMO1 VN1R38P LINC02347 Y_RNA PDE6B ENSG00000264443
ZKSCAN3 ENSG00000227842 DPRXP4 PGLS CIMIP7 TRPM5 EXOC5P1 LOC105372066 LINC01602 ENSG00000215480 SRCAP-AS1 MEF2C-AS1 ENSG00000275929 ENSG00000276332 FRMD4A TNNC2 ENSG00000255147 PIEZO1-AS1 RC3H2 FGF14 AL354760.1 ENSG00000224220 RNU6-74P ENSG00000265298 GRM7-AS3
CARMIL1 RNU6-386P AP002768.1 EMSY-DT RNU1-31P TMEM147 FAABTP WSCD1 BPIFB6 ENSG00000219891 ENSG00000249215 IGHVII-22-1 ENSG00000228407 TMEM11 FBN1-DT ENSG00000234925 BLID GRAMD2A CCL15 ELFN2 PTP4A1P5 ERG28 RNASE6 KYAT3 NLRP2B
PPHLN1 AC009542.1 AL133279.2 MIR1258 ENSG00000233297 LYRM1 IRF9 PPIAP20 LINC01888 OR2K2 FCHO2 ENSG00000224110 MIR6747 RNU6-1328P IGHD5-18 ENSG00000280238 ENSG00000250980 ENSG00000258582 GOLGA1 CHST10 ENSG00000267170 ENSG00000212051 ENSG00000260545 RN7SL432P PHF3
STAC3 LINC01366 ENSG00000267924 ENSG00000225842 ENSG00000254489 ENSG00000230258 ENSG00000224418 ENSG00000255182 DNAI3 TBC1D8-AS1 ENSG00000272645 AL158801.3 AC002472.1 ENSG00000263396 ZDHHC3 POPDC1 LOC124900245 RNU6-1137P TBC1D14 EP400 ENSG00000280281 SNORA63B XKR5 ENSG00000270273 C12orf74
TELO2 LOC100129607 ENSG00000255027 ENSG00000234758 ENSG00000205955 ABHD17B ESS2 AC093915.1 RNA5SP241 RNU6-864P ENSG00000154874 UFD1-AS1 JCHAIN AP000873.4 CFHR5 ARMCX5-GPRASP2 AL583852.1 CBX7 PTCD2P2 IGLV5-48 RPAIN MYT1 AC084757.4 AQP3 ENSG00000261472
AK2 ENSG00000255627 TSLIG3B RPL27AP2 ENSG00000273674 HMGB1P31 ENSG00000203395 RPL5P25 TCAP MUC12 AC026787.1 AC092468.1 EIF5A2 TRIAP1 RFX1 ENSG00000275419 ENSG00000213300 TAF1B ITPKA MIR187 ENSG00000272525 TMCO5A RNA5SP498 AC122683.1 ENSG00000226553
RNA5SP339 GIN1 SLC2A1 ENSG00000258788 RN7SL296P RPS19P1 LINC02703 FAM107A LOC100422287 SKA1 SKA2 KCND2 RNU7-46P GPR3 AIDA MIR216A ENSG00000178631 TMEM205 ENSG00000226119 MYO3B ENSG00000226342 ENSG00000279117 ENSG00000231095 RN7SL523P GAPLINC
KAZALD1 ACTR1AP1 RNU6-128P ENSG00000277498 ENSG00000226239 LOC124901197 AL008638.4 RNU6-1304P MTCO1P54 ANXA8L1 COL5A3 AL163974.1 LINC02104 AC079328.2 ENSG00000258728 ENSG00000257052 AP2B1 ENSG00000270830 OR4C13 CARNMT1 SLC35D3 ENSG00000259115 RNA5SP334 SFTA2 RABGGTA
IGLVV-58 COMMD9 MT1X AC055811.1 ENSG00000215477 OLAH ENSG00000248626 APTX LOC100418723 CREB3L4 RN7SL471P GEMIN7 TRBV26 ADGRG3 ENSG00000213987 ENSG00000267706 FTOP1 PEG3 AC009137.2 RETREG1-AS1 RNU6-590P RNU1-151P LOC100419641 RPS16P1 ENSG00000237754
AGR3 LOC100422548 MIR2116 AC244517.11 ENSG00000262099 AC022148.2 LOC101928782 MYL1 SEZ6 AC003975.1 ZNRF4 ENTPD7 RN7SL420P PTPRK ENSG00000279976 OR2V2 AC138904.3 RNU6-1013P MIR3135A ALG1L2 ENSG00000248461 ENSG00000249116 AC009630.3 ERICH2 OGFR-AS1
LITAF GAPDH PRPF4 LEFTY1 ZYG11A ZNF599 AP003068.1 DDX5 ENSG00000187988 ENSG00000244300 GOPC PADI2 ENSG00000255513 NEK9 MMEL1-AS1 ENSG00000257489 AC017100.1 OR6F1 EPHA5-AS1 LOC124900501 PRSS54 B3GNT9 IGHV3-7 PRR36 AC007405.3
ENSG00000261549 ADAM19-AS1 CIB1 MIR6749 MIR4663 KIAA1586 ENSG00000229946 KSR2 ZFHX4-AS1 FAM133FP RNU6-225P ENSG00000278144 LINC01708 COL16A1 CABCOCO1 C10orf88B MED25 SEL1L ENSG00000232605 ENSG00000272438 ABI3 PIGFP3 SLITRK1 CHEK2P2 PLEKHM1
ETFRF1P1 ENSG00000227725 JAKMIP1 RTKN2 LOC101927410 ENSG00000279816 ENSG00000280405 LINC01116 TAF6L AL357033.1 ENSG00000243385 RRP15 BAHD1 ENSG00000215881 NR2F2 DHX34 PLPP3 DPY19L2P4 LINC01646 LOC105375743 KCNS3 RANGAP1 LOC124903956 BCDIN3D-AS1 HOXC10
TTC22 MIR1275 AC092296.4 FAM86B2-DT IFNB1 LMX1A ARHGDIA KARS1P2 RPL23AP15 AC087612.1 AC114341.1 CEACAM21 DSCAM LOC101929470 MBOAT4 LOC124903094 DDR1 AL160006.1 SNORD115-17 RPL27 DLG1 CCT7P2 LOC105376219 AP001496.1 ENSG00000248275
CD226 PCDH9 EVX2 RAB3IP MRPL4 AL158071.4 RPL36P19 PRKCQ-AS1 MIR181B1 LOC100420019 KU-MEL-3 EGFR ZFAND3-DT ZNF570 PCDHB1 RPS16P8 ENSG00000235669 DNM1P46 OTP AL356019.1 ENSG00000240477 RANGRF HAS1 NDUFAF3 AL592301.1
RNU7-63P PAIP2B PSTK ENSG00000235196 LOC124902723 RN7SL213P MBD2 AC009139.1 AL117378.1 RNU2-25P RPL9P14 GREM1-AS1 ENSG00000216621 LAT2 PDE6C SNORD114-5 CDH13-AS2 ENSG00000279149 NRG4 ENSG00000267384 KISS1R LINC02290 ENSG00000276205 LEMD1 FLT3LG
OR11Q1P KRT39 LOC124904813 SZT2 ENSG00000223595 ENSG00000244283 IGHVII-30-1 AC093227.1 ENSG00000235859 TCF25 RNU2-69P AC134978.1 COMMD1 IGHVIII-25-1 HCN1 ENSG00000251482 RALA ZBTB12 EIF2AP3 KRT18P4 SERP1 OTUD6B ENSG00000271202 ICAM4 ESRP2
ZNF277 AC231533.1 ENSG00000180189 ENSG00000224172 ENSG00000229625 KDM2B ENSG00000274167 TEC RN7SL1 AC127024.5 JSRP1 ENSG00000248878 ENSG00000241529 AL136090.1 ENSG00000241255 RNA5SP325 ENSG00000253362 RPL12P7 RNA5SP392 FMR1-AS1 ENSG00000282795 ADD2 GOLGA2P1 IL17RA PARM1
LINGO4 PRSS1 AC108102.1 SLC4A10 AP001978.1 AC022296.4 RPS3AP1 FPGT ENSG00000248554 LRRC31 TBR1 ATR UBE2QL1 AL445123.1 NACAP5 LOC100420569 PRKRA RPL7AP83 CHDH ENSG00000244193 SNRPCP11 HAGH LINC02265 CDH2-AS1 TOMM20P2
HSP90AA1 LINC01350 HMGB1P30 WDR11 LINC01162 ENSG00000255734 TPST2 ZNF768 GATA3-AS1 RNU6-807P MOSPD1 PROK1 LOC100288073 AL360270.2 S1PR1 FAM47E-STBD1 ENSG00000273732 ENSG00000228437 AC020915.1 CUEDC1 ENSG00000255518 ENSG00000214552 PDE3A ENSG00000229037 RN7SL580P
ENSG00000281527 MARCO ENSG00000279349 ENSG00000206228 MRPS14 EIF2AK2 DSC1 ENSG00000267764 TNNT1 AC089987.2 SYPL1P1 AC079031.2 LOC124900411 ENSG00000227087 ENSG00000256353 ENSG00000269711 AC114271.1 ENSG00000279996 RAP2C-AS1 RNU6-889P ENSG00000251838 EHD1 BLTP1 ENSG00000265179 ENSG00000232136
AL645608.8 GMCL1 MIR4796 AL354861.2 ENSG00000233684 CHMP3 LOC105373953 RARB AC006441.4 COG6 SERPINH1 ENSG00000280103 LOC100421028 OSBPL8 ARID3A RNU6-1309P IGLV2-8 OR52E8 RN7SL578P AL604028.1 DEFB134 AC114812.2 ENSG00000267334 ENSG00000231397 FOSL2
ENSG00000228492 CACNG1 RPL5P22 SPTLC1P4 ENSG00000229259 AEN ENSG00000215296 AL356481.2 ENSG00000261970 GAPT AC013731.1 LINC01569 ENSG00000254066 SELENOV ENSG00000264527 ENSG00000239763 RNA5SP513 AC008878.3 RNU6-730P IGHV7-81 OST4 AL139384.2 ST8SIA4 RNY4P3 AC107909.2
LOC124900204 KCTD21 EXOC6B AC018716.1 KRT18P14 ENSG00000236456 RPS17P2 ESM1 ENSG00000259602 ATG4B ENSG00000283316 LOC100130602 ENSG00000268754 FAM227B LHX2-AS1 ENSG00000236741 AL445685.1 ENSG00000282978 ZNF491 ENO1P3 CDR2-DT ENSG00000251535 GHRH KRT10-AS1 ENSG00000231304
RPL23AP6 PIAS4 TUSC7 OR2AG1 MBP AC253576.2 RBM18 USP21P2 RNA5SP243 INSIG1 RNU5E-6P SMCO1 EWSR1P2 AC104012.1 SNORD62B ENSG00000260328 PAPSS1 AP2B1P1 ZC3H8 DNM1L NUPR1 SCG3 RPL21P85 CBX6 RPL36AP21
FAM13C ENSG00000251549 MIR3935 RN7SL808P LOC101927708 BTG3 SYSRN ZFP37 LINC02987 ENSG00000221514 ENSG00000279691 CLUHP3 ENSG00000226014 ENSG00000275198 NR4A1AS LINC01148 TMEM81 SEC11C ENSG00000255122 RGS19 LOC124900361 OGDH DESI2 HSPD1P12 LINC02744
MIR6856 ENSG00000224702 ERGIC2 ENSG00000256627 NRIP2 MTND2P18 BTN3A1 LINC00910 ENSG00000230558 MCIDAS RPRD2 WNT8B MTCO3P9 AC080162.1 ENSG00000233952 CCDC34P1 PAK2 GCDH ENSG00000259167 ENSG00000262031 ENSG00000259195 ENSG00000271443 SCARNA7 ENSG00000258482 MKKS
PKP3 ENSG00000226183 AC006116.10 KBTBD3 PARP12 COL2A1 RNA5SP384 GCNT3 NIPSNAP1 AC136424.2 TOLLIP-DT RNU6-509P LINC01526 MLLT6 UHMK1 C2CD4B ENSG00000267874 ENSG00000253968 HSPE1-MOB4 LOC124906141 AC008115.3 AL031587.3 RN7SL272P LOC101927557 CDK18
ENSG00000230952 AC079921.2 AL023881.1 ARHGEF5 CFAP97 AP005121.2 RPL10P4 ZNF326 ENSG00000229221 ENSG00000278744 RPS20P9 PCDHGA2 ENSG00000223436 PRAMEF18 LINC02716 AC010132.1 WDR37 PDLIM1 AC079354.2 LRRD1 MAP2K1 ENSG00000260668 RN7SL524P DPPA2 MIR3667
RNU6-639P MIR5094 MED30 ENSG00000265469 LTA4H FBXL18 GLRX RNU6-554P AC004543.1 LOC101929073 ENSG00000258311 DR1 ATP5MGP7 ENSG00000235993 ENSG00000184414 RNU6-1251P KYNU RRM2B CHST11 ENSG00000244753 LYZL1 GPR135 ENSG00000230289 H1-2 AL513523.3
JCADP1 MIR4801 B3GNT3 HLCS-AS1 LOC730338 ALAD TRAJ22 RNU6-558P AL390719.2 PSMD5 ENSG00000259661 OTUB2 CHD6 ENSG00000213376 ENSG00000267744 ENSG00000248283 ANKS1B MIR3160-1 ENSG00000278879 MRGPRX5P ENSG00000271253 ACTG1P22 TSPEAR-AS1 LOC100422188 MRS2P1
SLC66A2 STAT1 ENSG00000279589 SPIN4 NXPE4 OR52K2 KLHL25P1 ANKRD44 PLEC TNNT3 MIR6782 CNTN1 ZBTB3 AC079075.1 RNA5SP217 NCAPG2 ENSG00000256709 AC129492.2 RPL6P31 TMEM254 PEPD ENSG00000280078 STK11IP ENSG00000282933 ENSG00000280916
KCNQ1 ENSG00000270865 HSBP1L1 TAF1D RN7SL429P LINC02791 LRP1 ENSG00000279686 RN7SL66P NUP50-DT ENSG00000218986 HSPB8 FOXN1 ENSG00000273497 ENSG00000259333 SLC2A4RG ENSG00000233307 UCP3 MTCH1 RPL30P12 HMBS MIR4488 AL357558.1 MSANTD1 GRM1
HDGF ENSG00000253213 PAEPP1 ENSG00000234522 ENSG00000281641 RPL7AP26 ENSG00000230533 AC020910.2 ENSG00000232983 ENSG00000234589 NDUFC2 ENSG00000279936 ENSG00000231822 AL137024.1 CSRNP1 ENSG00000230681 MAP3K20-AS1 USP11 ULK3 SIK2 AL118508.2 RPS29P19 CD63 MSANTD3-TMEFF1 GPATCH3
ENSG00000201583 DUX4L27 IL38 ZMYM4-AS1 AL356580.1 ZNF611 PHF10 ENSG00000266120 ENSG00000274316 TUFM TRIM72 MTCH2P4 AC009951.5 MIR5688 ENSG00000279154 ENSG00000244060 G2E3-AS1 ULBP2 NEDD8 RN7SL297P FAM199X PCYT1B-AS1 PAIP1P1 S1PR3 ENSG00000229970
AKR7A2 PRKCH-AS2 AC008060.4 ENSG00000280454 FAAP20 ENSG00000211682 ZNF8-ERVK3-1 RPL36AP51 ZSCAN16 ENSG00000235908 LRRC77P FAP CEACAM22P PIGT SMPD4P2 LOC100420583 RPL21P51 ATP5PO TUBB8B ENSG00000260714 CAAP1 LEFTY2 RNA5SP131 AC022874.1 IFIT2
ACVR2A ENSG00000237026 ENSG00000234689 AC138123.1 ENSG00000240463 CIRSR IGHV3-42 LORICRIN RNU6-231P AL392086.1 ENSG00000176700 HSD17B3-AS1 ENSG00000236187 GCM1 SACK1B ENSG00000250293 SMKR1 ELAPOR1 ARFGEF2 ACTR1A RNU6-1089P H2AC11 ENSG00000173366 NDUFB10 RNF125
LINC00592 CBLB SBDSP1 AC034229.1 DDX59 CASC9 CDCA8 TRBV6-7 AC020558.2 ZNF586 SERPINA4 TRAJ16 AL450344.3 ENSG00000256953 TSPAN1 ZNF665 AC012321.1 TPRG1 ITFG2 LOC124906712 RNA5SP189 AP003117.1 AL359095.1 CCDC6 ENSG00000224700
ENSG00000213067 BYSL TRIM69 ENSG00000234355 MTPAP VIM2P COASY RNA5SP101 ATP1A1 SATB1 ENSG00000255138 NLGN3 CYRIB RNU6-1175P ENSG00000243675 SLC1A3 ENSG00000230739 IGHVII-49-1 FOLH1 SEPTIN6 VPS72 RNU6-47P DLX4 ENSG00000265313 PLPP2
ENSG00000281772 KNTC1 PLXNA2 MIR3193 PPFIBP1 MARK2P5 SMARCA1 RPL13P2 KCNQ5 AC090193.1 FBXO31 ENSG00000258941 AC023034.1 DNM2 RPUSD4 ABCA17P ENSG00000268222 AC121761.2 RPL7L1P2 ENSG00000256514 RNU6-662P ENSG00000257531 LOC105374516 RNU1-29P TNF
ZFYVE26 SOCS3-DT EIF2S2 RN7SKP23 FHAD1-AS1 RPL18P12 AC007556.1 LOC107986400 RNU6-673P ENSG00000237217 GUCA1A ENSG00000258485 AL031283.3 ENSG00000268858 ENSG00000272443 MTRNR2L2 IFNAR2 ATXN3 RRP1 FPGS ZIM2 EXD3 ENSG00000232489 ENSG00000280367 HOXD9
PLCXD1 LINC01563 SNN ENSG00000282520 AC012150.1 MIR4422 LINC02889 ENSG00000268267 DNAJC27-AS1 ENSG00000244573 ENSG00000213301 SPRYD4 DEPDC4 KLF3 AC090970.1 ATP8A2P2 ENSG00000220370 OR4F15 CALCOCO2 BAHCC1 AL592464.1 OR5B10P ENSG00000257668 RUVBL2 ENSG00000235510
HCG27 CFAP184 ZNF385C ENSG00000262633 ENSG00000141858 AC013401.1 ENSG00000233928 AP000426.1 LOC124900453 ENSG00000250202 ELOCP18 ENSG00000243094 RNU6-812P LOC100287355 RN7SL614P GAR1-DT PRR15L FAM151B ENSG00000248216 KIRREL3 SPRING1P3 PLEKHS1 INTU FAM87A UBE3C
MYRFL SH2B3 RPS26P57 ZNF826P SNORD20 MRPS24 ENSG00000280137 AC245128.3 AC093277.1 VARS1 ENSG00000258578 AL159169.3 ENSG00000243538 SCP2D1 LOC100132834 ENSG00000279504 PDPR2P CSF2RBP1 HTR1A PPIAP76 IGF1 LONRF2 ENPP4 CACNG8 RNU6-1097P
ENSG00000280217 ENSG00000233259 MIR526A2 ENSG00000226695 LINC00163 TRAJ7 RNU4ATAC16P SNORD116-19 AC121757.1 ENSG00000133475 OLR1 ENSG00000280312 ENSG00000261776 CCM2 LHFPL3 Z83818.2 AC105389.1 TIGD2 ENSG00000261965 LINC00222 LOC101927993 ATG101 ENSG00000239517 LINC01087 LMO4
RBMS3 LOC124900328 AC024603.1 ADGRF1 RPL8P4 CCDC93 MIR6761 RN7SL481P ENSG00000273767 AC004920.1 ANKRA2 ENSG00000270804 FLG BMP2K C2CD5 RPL31P38 ZBTB20-AS1 SNORA63E VILL LINC01737 MIR4430 MPZL2 LIPI KLHL20 ELMOD3
RSL1D1 KLHL30 RPS12P9 MRPS23 MTMR14 MTMR9 FGF12-AS2 ENSG00000267693 RNU6-1021P IMPDH2 KRTAP6-3 ENSG00000228201 AC073842.1 ENSG00000280440 RNA5SP87 MTND2P7 OR8Q1P GSN-AS1 LINC02475 ENSG00000248293 PRIMPOL LOC124904669 CDH23 PINLYP LINC00293
KRTAP5-14P ENSG00000214761 ATP2C1 ENSG00000260014 AC106028.4 IFT25 ENSG00000270610 MIR602 ENSG00000280331 IGLV3-19 RGS5-AS1 ENSG00000251999 RND2 RNU2-21P LCN8 IFITM3P2 ENSG00000168746 ENSG00000270607 AP000781.1 VIRMA ENSG00000217653 ENSG00000231675 SLC25A48-AS1 SRBD1 ENSG00000278973
ZNF672 ENSG00000273389 AC113189.3 ENSG00000255094 AL645608.1 SNORD6 ARGFX ATXN7L2 THPO ENSG00000236121 AP001267.4 GXYLT1P5 BCAR3 AC007228.2 ENSG00000269546 RABEP2 AC016687.2 LOC101060042 METRN RN7SL473P PSIP1 ENSG00000232334 MS4A8 PRND PGPEP1
FBXO28 USP48 SEZ6L ASL KLF4P1 PHF21B LINC02128 ADCY1 GABARAPL1 KIAA1614-AS1 ACLY LIPT2-AS1 GAB4 HOXC8 CTU2 CDH4-AS2 AC020656.1 ENSG00000260549 CES1 ST6GALNAC6 LINC01619 RNU6-1017P LRRC37A15P ENSG00000226478 LINC02263
RN7SL334P ENSG00000271309 AC020658.4 NIPSNAP3B AC026780.1 AC104435.2 RPL21P71 AL158835.2 LINC02102 AL122010.1 SERINC3 SENP2 ENSG00000267624 ADAMTS17 TTLL7-IT1 AC089999.1 ENSG00000222438 LINC01103 KLHL40 MTDHP4 IQCF5 MIR5007 BX324167.2 DUX4L32 AC087501.4
SNORD13 MIR2117HG IFFO2 AC099518.6 TOP2A ENSG00000259231 ENSG00000253945 ENSG00000215812 SNRPF ENSG00000270815 NELFCD AL391834.1 VEZF1 SLC25A16 LINC01816 AC073964.1 OR4F6 ENSG00000276426 LOC124903417 ENSG00000267592 RPS27P30 ENSG00000258159 NOS3 ENSG00000226755 LOC105375387
ENSG00000264138 LPCAT2BP CWH43 ENSG00000256681 ENSG00000276828 RNU6-455P MKRN2 MTND6P25 RIBC1 FTH1P29 AC096577.1 ZCCHC10 AC019294.3 ENSG00000250105 ENSG00000278526 ATP5PBP2 DAB1-AS1 SSPN AC243960.3 ENSG00000217680 EYA4 PON1 XIRP1 ENSG00000252290 NWD1
SNORD74B LOC124900609 CFAP161 OR5AR1 ENSG00000253013 AP000821.1 PKIB RNU6-787P AMPH C1R BMS1P4-AGAP5 C18orf63 SNORA79B RAB11A CPA3 COX14 TRAV34 RMND5A ENSG00000235052 CCR3 SCARNA17 ENSG00000253105 AC005021.1 MIR6739 HIVEP3
LOC124906345 PHACTR2P1 ENSG00000250860 PLCZ1 GCC1 ENSG00000235847 DOP1B RPP30 AC010680.5 LINC02803 AL451127.1 BMP6 ANKRD20A18P AC069444.1 FCN1 ENSG00000235595 LINC01500 EDDM3B TMEM42 OR2T4 ENSG00000232709 MAGOHB RN7SL846P FMO4 AL365255.1
SLC7A14 TRAV19 TPTE2-AS1 LOC124900414 AC093010.2 AC073655.2 FAM111A RNU1-80P ENSG00000216740 HSF4 LINC02633 RNU7-51P GRM2 ETS1-AS1 AC008883.2 EXOC4 ENSG00000270252 LINC02047 ENSG00000249927 LINC00112 SP9 ENSG00000250140 AL035078.3 KRT81 RNF26
FOXJ1 RNA5SP164 ENSG00000279171 ENSG00000255234 VEGFC ENSG00000260571 ANXA11 CASC17 RPLP0P3 HTR3E-AS1 PANK3 DNAH3 LINC01036 CLDN5 RN7SKP275 ASPSCR1 ENSG00000279724 AC010894.3 UBL7 FAM240C FCRL5 ENSG00000250118 IMPDH1P10 ENSG00000229131 C1QTNF8
SCAMP1 ENSG00000226825 ENSG00000231546 ENSG00000229276 ENSG00000278993 ZNF10 RNU7-164P AGTRAP CCDC85C COPB1 ENSG00000268293 PAFAH1B3 AGAP1 ENSG00000261002 AC026765.2 ENSG00000253072 RNA5SP387 MTA1 RNA5SP97 PSMD9 RNA5SP276 ENSG00000279203 CD2 MTHFR DNAAF8
PDE2A-AS1 RNU1-55P MTHFSD GPR101 AC018558.2 ENSG00000248458 ENSG00000224987 ENSG00000280221 AC110792.3 MEST RNY1P2 ENSG00000253456 MYCBP2-AS1 ENSG00000270966 AL158206.1 CALD1 MIR5696 EPHB3 ARMCX3 APOBEC3G SRFBP1 ENSG00000258964 ENSG00000244036 AC245427.1 LOC101928565
ENSG00000278305 ENSG00000255232 GSTA5 ENSG00000259108 TAS2R9 IL15 LINC01339 E2F8 MICAL3 ENSG00000279143 ZDBF2 ENSG00000250496 LINC01449 ENSG00000269681 RN7SKP64 LFNG LYPD4 FERMT3 RPS2 ENSG00000281248 ZFYVE19 ASCL1 ENSG00000224616 POU6F2 FAM241A
OR2W3 CASKIN2 ENSG00000249378 STX11 ENSG00000230154 ELOB ACBD5 ENSG00000236054 H3C8 NUDC ZKSCAN7P1 ENSG00000238077 SNORD113-8 GLT8D2 ENSG00000279833 ANGEL1 ENSG00000234026 LINC01743 RN7SKP188 DBNDD2 ENSG00000251450 GPR45 RNU7-182P AP001615.1 MIR3173
LOC100422685 AC078778.1 C11orf40 ENSG00000225185 AL133372.3 AC010320.4 ENSG00000236876 PRELID3BP4 RNA5SP222 AC093865.1 CFAP276 RNA5SP240 GFRAL STAMBPL1 TXNDC2 AL355376.1 CIBAR2 RDX AC138646.1 LOC124908058 AC105390.1 RN7SL105P ZNF345 TMPRSS11F MRPL3
ENSG00000257941 ENAM TTC9-DT DRAXIN MCTP2 TAS1R3 BX284656.1 LOC124906382 RNU6-194P ENSG00000214657 ENSG00000221571 SLC3A2 PPP5D1P BCHE SNORA48B LINC00710 SLC7A2-IT1 ENSG00000279856 ENSG00000255530 ASXL2 BLTP2 DAAM1 ASS1P10 NLRC3 NR1H5P
YIPF1 HVCN1 GALNT13-AS1 RPSAP25 AL157931.2 KIR2DP1 AP001120.1 ENSG00000251630 ZNF823 RNU6-774P C1orf50-AS1 ENSG00000148362 AP1B1P1 ENSG00000281889 EIF4G1 ENSG00000227762 ENSG00000279993 GABRB1 ANKRD13D RETREG3 SIPA1L1 GRM5 ENSG00000229010 AC011450.1 BARHL1
LINC01251 AP001781.1 ENSG00000283528 ENSG00000235733 PCOLCE B3GALT5 FMNL2 RPL31P32 RNU6-40P AC026353.1 ADGRF3 ENSG00000279230 AC080078.2 LOC102724428 LINC02274 PLAGL2 AC008738.7 EPN3 MCTS1 SUMO2P16 MIR4637 ENSG00000214465 GAB2 MIR6882 SQLE-DT
GREB1L-DT BIRC3 RPL13AP2 ENSG00000279137 ENSG00000280035 RSU1 AL590440.1 MPP1 AC018521.7 AL357833.1 RNA5SP92 MIR5003 TMEM263-DT AP001267.2 MIR1265 LRRIQ4 ENSG00000212743 ABHD18 ENSG00000202099 MYCNOS MIR3688-2 MTND4P26 ATP2A1-AS1 PRR14L NR1H2
MTDHP1 ENSG00000256371 PGDP1 RNY4P10 ENSG00000267708 RELL1 RNA5SP464 RNA5SP138 RNU7-159P ENSG00000271307 ADARB1 CPSF6 ANKRD55-AS1 RNA5SP379 TRIM6-TRIM34 RPL30P6 ENSG00000277948 RNY4P29 PCED1B ENSG00000276576 POLG2 AL353597.1 PBRM1 AC121764.1 ARHGAP27P1-BPTFP1-KPNA2P3
PIM3 Z97353.2 NRIP3-DT SNX19P4 ENSG00000283382 SUMO4 BSN-DT TAS2R63P ENSG00000235645 AC060234.1 ODAD4 CKAP2LP1 SPTSSB NSA2 ENSG00000242687 ENSG00000235088 ENSG00000251682 HDAC4 AL132671.1 NOP10 LOC124904242 RAD51 VCL IRGQ C8orf58
ENSG00000271677 TGFA FAM110D TMEM14A AC114877.1 ENSG00000275348 SERPING1 CRNN OR1R1 ENSG00000279054 ENSG00000268957 ENSG00000270682 POLR2C AC009318.2 DMBT1L1 AC005379.1 DLK2 ACTN4 ENSG00000219491 LOC107986494 ENSG00000230142 ATF7IP2 ENSG00000237719 LOC100419932 TEX12
LOH12CR2 ENSG00000276388 AL050327.1 SLC9C1 ZFYVE16 RNU11 ENSG00000240052 FAM230C CD151 CKAP2 FP565171.1 ALMS1P1 ENSG00000232834 RNA5SP290 CHIAP2 HSPE1P26 ENSG00000263013 ENSG00000241825 ENSG00000235051 ENSG00000237982 MIR516A1 ENSG00000248651 MRPL22P1 AC091979.2 ZSCAN21
HHLA1 ENSG00000251608 ATL2 CACNA1G MIR4262 RN7SL587P SDR42E1P2 FMO8P AC022695.3 OR7E35P ENSG00000260347 AL137246.1 MYBL1 ENSG00000268505 ENSG00000257341 ZDHHC20P2 TMEM95 DNAJA4-DT AL513478.2 HMGB3P29 POU6F1 KCNC2 MZT2A ENSG00000250507 FAM24A
AC017083.1 HYDIN CTAGE9 AC002553.2 AC008738.5 ENSG00000236474 TMEM38A ENSG00000279075 LINC01910 LOC100132977 AC104982.2 ZFAT-AS1 ENSG00000279981 ENSG00000263958 RMP64 ENSG00000213160 RNU6-150P ENSG00000269842 ENSG00000214825 LOC100287243 RNU2-10P FUBP1 RPS3AP4 SHC4 AL513412.1
NALCN STXBP5L RN7SL825P RPL24P7 SPARC ENSG00000252238 LOC105375888 RN7SL635P LINC01139 ALAS1 STX1A ENSG00000249780 RNU4-34P KRT18P35 ATOH7 NUDCD3 ENSG00000256276 AP003064.1 C18orf54 ENSG00000273299 DORIP1 RPL27A ENSG00000259339 CAPN1-AS1 CCL17
RNU6-653P ZNF321P SRSF8 RNA5SP85 ENSG00000257512 TRIM26 TEX22 FEZF1 AC007679.1 SRP14-DT RNU1-15P RNU6-838P MIR3135B IGHD2-2 RN7SKP4 ENSG00000249412 LOC100420879 PSG3 LINC00113 UBN1 ENSG00000231031 ENSG00000226859 GPR22 EIF2B2 AC115618.1
CYS1 ENSG00000236691 SKOR1 AC073657.1 SARM1 FAM157D TBC1D9-AS1 HIST1H3B LOC124905271 ENSG00000270378 RNA5SP88 HMMR ENSG00000270542 MIR4760 ALAS2 SEMA5A LINC00320 PSMB2 MIR543 AL121890.2 ENSG00000282840 ENSG00000276294 C4BPB ENSG00000220643 AC068483.1
